congenital stationary night blindness 1C
Xenopus laevis, Alliance of Genome Resources disease annotations

A congenital stationary night blindness characterized by autosomal recessive that has material basis in homozygous or compound heterozygous mutation in the TRPM1 gene on chromosome 15q13-q14.

Identifier: DOID:0110867
Synonyms: congenital stationary night blindness 1C autosomal recessive; congenital stationary night blindness, type 1C; CSNB1C; CSNB, complete, autosomal recessive; TRPM1-related condition; TRPM1-RELATED DISORDERS
Parent terms: is a congenital stationary night blindness; is a autosomal recessive disease
Evidence codes: IEA electronic annotation

Associated genes (2):
- trpm1.S (transient receptor potential cation channel subfamily M member 1 S homeolog): implicated via orthology, IEA based on TRPM1 (Hsa)
- trpm1.L (transient receptor potential cation channel subfamily M member 1 L homeolog): implicated via orthology, IEA based on TRPM1 (Hsa)
